TRIM38 (Homo sapiens): relations recorded in curated interaction databases

TRIM38 interacts with ATXN1 (IntAct/BioGRID) [PMID 23275563, 32814053]; AZI2 (BioGRID) [PMID 22539786]; BYSL (IntAct/BioGRID) [PMID 32296183]; CUL3 (BioGRID) [PMID 35563538]; DDX39A (BioGRID) [PMID 32393512]; EIF1B (IntAct/BioGRID) [PMID 25416956]; ELAVL1 (BioGRID) [PMID 19322201]; ENTR1 (BioGRID) [PMID 29395067]; FBXW7 (BioGRID) [PMID 33658012]; GMCL1 (IntAct/BioGRID) [PMID 25416956]; GORASP2 (IntAct/BioGRID) [PMID 25416956, 32296183]; HSPA1A (IntAct/BioGRID) [PMID 21988832, 23414517]; HSPA1B (IntAct/BioGRID) [PMID 21988832, 23414517]; HSPA1L (IntAct/BioGRID) [PMID 32296183]; HSPA2 (IntAct/BioGRID) [PMID 25416956, 31515488]; HSPA5 (BioGRID) [PMID 36042349]; HSPA7 (BioGRID) [PMID 21988832, 23414517]; HSPA8 (IntAct/BioGRID) [PMID 25416956, 32296183]; IFNG (BioGRID) [PMID 33961781]; MALAT1 (BioGRID) [PMID 28973437]; MAP3K7 (BioGRID) [PMID 35982795]; MTURN (IntAct/BioGRID) [PMID 32296183]; MYC (IntAct) [PMID 27107014]; NLRP6 (BioGRID) [PMID 28295271]; PIAS4 (IntAct/BioGRID) [PMID 32296183].
TRIM38 interacts with PSMA4 (IntAct/BioGRID) [PMID 32296183]; RFC5 (IntAct/BioGRID) [PMID 25416956, 29892012, 31515488, 32296183]; RIPK1 (IntAct/HPRD) [PMID 11854271]; RNF4 (IntAct/BioGRID) [PMID 32296183]; SDCBP (IntAct/BioGRID) [PMID 25416956]; SLC2A1 (BioGRID) [PMID 34906161]; STXBP1 (IntAct/BioGRID) [PMID 25416956, 25910212, 32296183]; TAB2 (BioGRID) [PMID 24434549, 35982795]; TAB3 (BioGRID) [PMID 24434549, 35982795]; TCEA2 (IntAct/BioGRID) [PMID 32296183]; TICAM1 (BioGRID) [PMID 23056470]; TRAF6 (BioGRID) [PMID 22323536]; TSPYL4 (IntAct/BioGRID) [PMID 25416956, 32296183]; UBE2D1 (BioGRID) [PMID 21143188]; UBE2D2 (BioGRID) [PMID 21143188]; UBE2D3 (BioGRID) [PMID 21143188]; UBE2D4 (BioGRID) [PMID 21143188]; UBE2E1 (BioGRID) [PMID 21143188]; UBE2E2 (BioGRID) [PMID 21143188]; UBE2E3 (BioGRID) [PMID 21143188]; UBE2I (BioGRID) [PMID 25416956, 32296183]; UBE2U (IntAct/BioGRID) [PMID 19690564]; ZNF764 (IntAct/BioGRID) [PMID 32296183].